Organism: Danio rerio
Source: Gene Ontology annotations
Aspect: biological process
Evidence codes: IDA direct assay

Genes annotated directly (1):
- cxcl8a (C-X-C motif chemokine ligand 8a): acts upstream of or within, IDA PMID:27815178

Further genes annotated to more specific terms (13):
duox, nsmaf, itgb2, spint1a, pikfyve, cxcr2, pik3cg, cxcl8b.1, s1pr4, il1b, srp54, trim33, myd88

GO term: granulocyte chemotaxis
The movement of a granulocyte in response to an external stimulus.
Identifier: GO:0071621
Parent terms: is a leukocyte chemotaxis; is a granulocyte migration
Child terms with annotated genes: neutrophil chemotaxis (14)
